ICD10:I06
Homo sapiens, DISEASES (Jensen lab), knowledge channel; confidence from 1 to 5

Genes annotated directly (1):
- ELN (elastin): confidence 5, MedlinePlus
